Gene list: PMC2725943__F7
Species: Homo sapiens
Database: Harmonizome dataset PFOCR Pathway Figure Associations 2024
Description: A model of mammalian Hh signaling (Pathway Figure Optical Character Recognition, )
Study: PMC2725943
Link: https://pfocr.wikipathways.org/figures/PMC2725943__F7.html
Set type: pathway
Association: protein-pathway associations extracted from figures in published literature
Measurement: association by literature curation

Genes (7):
- PTCH1 (patched 1)
- SUFU (SUFU negative regulator of hedgehog signaling)
- GLI3 (GLI family zinc finger 3)
- GLI1 (GLI family zinc finger 1)
- SMO (smoothened, frizzled class receptor)
- GLI2 (GLI family zinc finger 2)
- SPOP (speckle type BTB/POZ protein)
